Organism: Mus musculus
Source: Alliance of Genome Resources disease annotations
Evidence codes: IEA electronic annotation

Associated genes (1):
- Capn3 (calpain 3): implicated via orthology, IEA based on CAPN3 (Hsa)

Further genes annotated to more specific terms (19):
- Lmna (lamin A)
- Myot (myotilin)
- Msi1 (musashi RNA-binding protein 1)
- Lmnb1 (lamin B1)
- Hnrnpab (heterogeneous nuclear ribonucleoprotein A/B)
- Cav3 (caveolin 3)
- Hnrnpdl (heterogeneous nuclear ribonucleoprotein D-like)
- Dnajb4 (DnaJ heat shock protein family (Hsp40) member B4)
- Dnajb13 (DnaJ heat shock protein family (Hsp40) member B13)
- Dnajb3 (DnaJ heat shock protein family (Hsp40) member B3)
- Dnajb5 (DnaJ heat shock protein family (Hsp40) member B5)
- Dnajb6 (DnaJ heat shock protein family (Hsp40) member B6)
- Dnajb2 (DnaJ heat shock protein family (Hsp40) member B2)
- Lmnb2 (lamin B2)
- Dnajb8 (DnaJ heat shock protein family (Hsp40) member B8)
- Msi2 (musashi RNA-binding protein 2)
- Dnajb1 (DnaJ heat shock protein family (Hsp40) member B1)
- Dnajb7 (DnaJ heat shock protein family (Hsp40) member B7)
- Tnpo3 (transportin 3)

Disease: autosomal dominant limb-girdle muscular dystrophy
A limb-girdle muscular dystrophy that has material basis in autosomal dominant inheritance.
Identifier: DOID:0110273
Parent terms: is a autosomal dominant disease; is a limb-girdle muscular dystrophy
Child terms with annotated genes: rippling muscle disease 2 (1); autosomal dominant Emery-Dreifuss muscular dystrophy 2 (3); myofibrillar myopathy 3 (1); autosomal dominant limb-girdle muscular dystrophy type 2 (1); autosomal dominant limb-girdle muscular dystrophy type 1 (9); autosomal dominant limb-girdle muscular dystrophy type 3 (4)
